# GOBP_NEGATIVE_REGULATION_OF_CELLULAR_RESPONSE_TO_INSULIN_STIMULUS

Organism: Mus musculus
Source: MSigDB 2026.2.Mm, GO biological process

negative regulation of cellular response to insulin stimulus

Members (58):
Pip4k2c Prkcz Rps6kb2 Gsk3a Ptpn2 Lonp1 Mtor Appl2 Il1b Prkcd Ptpre Slc27a4 Prkaa1 Pip4k2a Rbx1 Grb14 Rps6kb1 Pip4k2b Nck1 Ankrd26 Lmbrd1 Mir143 Blvrb Trib3 Ucn2
Ptprf Grk2 Rela Socs1 Cul7 Prkca Ncl Socs3 Gpr21 Kank1 Tnf Zfp592 Prkcq Ahsg Ncoa5 Inpp5k Enpp1 Trim72 Irs1 Fbxw8 Nucb2 Ptprj Tns2 Grb10 Prkcb
Lpl Gsk3b Pparg Pid1 Mapkap1 Sco1 Mstn Inppl1

Exact source: GO:1900077
